regulation of striated muscle contraction
Sus scrofa, Gene Ontology annotations

Any process that modulates the frequency, rate or extent of striated muscle contraction.

Identifier: GO:0006942
Parent terms: is a regulation of muscle contraction
Regulates: regulates striated muscle contraction
Child terms with annotated genes: regulation of skeletal muscle contraction (11); negative regulation of striated muscle contraction (3); positive regulation of striated muscle contraction (5); regulation of cardiac muscle contraction (38)
Aspect: biological process
Evidence codes: IEA electronic annotation

Genes annotated directly (3):
- ATP1A2 (ATPase Na+/K+ transporting subunit alpha 2): involved in, IEA
- MYL3 (myosin light chain 3): involved in, IEA
- TNNT3 (troponin T3, fast skeletal type): involved in, IEA

Further genes annotated to more specific terms (49):
PLN, CASQ1, GRK2, CTNNA3, FKBP1A, SLC9A1, DMPK, RANGRF, KCNQ1, ATP1B1, CLIC2, KCNJ2, DSC2, SRI, C5H12orf57, CASQ2, TNNI3K, FKBP1B, SLC8A3, TNNI3, GJA5, ADRB2, ADRB3, A0A8W4FMC1, KBTBD13,
SCN10A, ADRA1B, CAV3, BMP10, SCN4A, ANK2, DSP, JUP, RGS2, ACE2, ADGRD1, RNF207, AKAP9, TRPM4, ADRA1A, SMAD7, ATP2A2, HCN4, NPPA, RYR2, CACNA1C, P2RX4, ACTN3, PKP2
